Organism: Homo sapiens
Source: Human Phenotype Ontology gene annotations

Genes with this phenotype in their diseases (4):
- LIFR (LIF receptor subunit alpha): Stüve-Wiedemann syndrome (ORPHA:3206, frequent); Stüve-Wiedemann syndrome 1 (OMIM:601559, 13/14)
- WNT10A (Wnt family member 10A): odonto-onycho-dermal dysplasia (OMIM:257980, 2/3)
- KRT5 (keratin 5): Autosomal dominant generalized epidermolysis bullosa simplex, severe form (ORPHA:79396, occasional)
- KRT14 (keratin 14): Autosomal dominant generalized epidermolysis bullosa simplex, severe form (ORPHA:79396, occasional)

Phenotype: Smooth tongue
Glossy appearance of the entire tongue surface.
Identifier: HP:0010298
Synonyms: Smooth lingual surface; Smooth surface of tongue
Parent terms: is a Abnormal tongue morphology
